Structure: tail neural plate
Species: Mus musculus
Database: Alliance of Genome Resources curated wild-type expression
Identifier: EMAPA:16756
Parent terms: part of tail future spinal cord; part of neural plate
Child terms with annotated genes: tail neural crest (1)
Aspect: anatomical structure

Genes expressed here (19):
- Grhl3 (grainyhead like transcription factor 3): (TS15, RNA in situ) PMID:29397878
- Shh (sonic hedgehog signaling molecule): (TS15, RNA in situ) PMID:9118802
- T (brachyury, T-box transcription factor T): (TS15, RNA in situ) PMID:7720590
- Gli2 (GLI-Kruppel family member GLI2): (TS15, RNA in situ) PMID:9118802
- Hoxd13 (homeobox D13): (TS15, RNA in situ) PMID:1685889
- Cyp26a1 (cytochrome P450, family 26, subfamily a, polypeptide 1): (TS16, RNA in situ) PMID:11520679; (TS15, RNA in situ) PMID:9250660
- Or52e19b (olfactory receptor family 52 subfamily E member 19B): (TS15, immunohistochemistry) PMID:26116001
- Mcc (mutated in colorectal cancers): (TS15, knock-in reporter) PMID:22016184
- Gli1 (GLI-Kruppel family member GLI1): (TS15, RNA in situ) PMID:9118802
- Fgf8 (fibroblast growth factor 8): (TS15, RNA in situ) PMID:7583127
- Dusp6 (dual specificity phosphatase 6): (TS15, RNA in situ) PMID:16831426
- Plxdc2 (plexin domain containing 2): (TS15, knock-in reporter) PMID:17280871
- Gpr161 (G protein-coupled receptor 161): (TS15, RNA in situ) PMID:18250320
- Dlx5 (distal-less homeobox 5): (TS15, RNA in situ) PMID:30889190
- Hes3 (hes family bHLH transcription factor 3): (TS16, RNA in situ) PMID:9152013
- Gadd45a (growth arrest and DNA-damage-inducible 45 alpha): (TS15, RNA in situ) PMID:21843656
- Gli3 (GLI-Kruppel family member GLI3): (TS15, RNA in situ) PMID:9118802
- Sema3a (sema domain, immunoglobulin domain (Ig), short basic domain, secreted, (semaphorin) 3A): (TS16, RNA in situ) PMID:8817451
- Foxa2 (forkhead box A2): (TS15, RNA in situ) PMID:9118802

Further genes annotated to more specific terms (1):
- Foxd3 (forkhead box D3)
